# Mesomelia-synostoses syndrome

Organism: Homo sapiens
Source: Harmonizome dataset CTD Gene-Disease Associations
Set type: disease
Association: gene-disease associations by manual literature curation
Measurement: association by literature curation

Mesomelia-Synostoses syndrome (MSS) is a syndromal osteochondrodysplasia due to a contiguous gene deletion syndrome, characterized by progressive bowing of forearms and forelegs leading to mesomelia, progressive intracarpal or intratarsal bone fusion and fusion of metacarpal bones with proximal phalanges, ptosis, hypertelorism, abnormal soft palate, congenital heart defect, and ureteral anomalies. (Orphanet Rare Disease Ontology, Orphanet_2496)

Genes (1):
- DEL8Q13 (Mesomelia-synostoses syndrome)

Link: http://ctdbase.org/detail.go?type=disease&acc=MESH:C537348
